Organism: Homo sapiens
Source: miEAA, miRWalk GO mature

microRNAs (79):
- hsa-let-7a-5p
- hsa-let-7b-5p
- hsa-let-7c-5p
- hsa-let-7e
- hsa-let-7e-5p
- hsa-let-7f-5p
- hsa-miR-1-3p
- hsa-miR-101-3p
- hsa-miR-103a-3p
- hsa-miR-106b-5p
- hsa-miR-10a-5p
- hsa-miR-10b-5p
- hsa-miR-1180-3p
- hsa-miR-122-5p
- hsa-miR-1226-3p
- hsa-miR-1229-3p
- hsa-miR-124-3p
- hsa-miR-125a-5p
- hsa-miR-125b-5p
- hsa-miR-1260b
- hsa-miR-128-3p
- hsa-miR-1301-3p
- hsa-miR-140-3p
- hsa-miR-146a-5p
- hsa-miR-148a-3p
- hsa-miR-148b-3p
- hsa-miR-149-5p
- hsa-miR-155-5p
- hsa-miR-15a-5p
- hsa-miR-16-5p
- hsa-miR-17-5p
- hsa-miR-183-5p
- hsa-miR-186-3p
- hsa-miR-186-5p
- hsa-miR-188-5p
- hsa-miR-192-5p
- hsa-miR-193b-3p
- hsa-miR-196a-5p
- hsa-miR-197-3p
- hsa-miR-19b-1-5p
- hsa-miR-20a-5p
- hsa-miR-21-5p
- hsa-miR-215-5p
- hsa-miR-22-3p
- hsa-miR-221-3p
- hsa-miR-222-3p
- hsa-miR-23a-3p
- hsa-miR-25-3p
- hsa-miR-25-5p
- hsa-miR-26b-5p
- hsa-miR-27b-3p
- hsa-miR-30a-5p
- hsa-miR-30c-5p
- hsa-miR-320a-3p
- hsa-miR-324-5p
- hsa-miR-328-3p
- hsa-miR-331-3p
- hsa-miR-335-5p
- hsa-miR-339-5p
- hsa-miR-340-5p
- hsa-miR-342-5p
- hsa-miR-34a-5p
- hsa-miR-373-3p
- hsa-miR-375-3p
- hsa-miR-423-3p
- hsa-miR-423-5p
- hsa-miR-424-5p
- hsa-miR-455-3p
- hsa-miR-484
- hsa-miR-615-3p
- hsa-miR-652-3p
- hsa-miR-7-5p
- hsa-miR-744-5p
- hsa-miR-769-3p
- hsa-miR-877-3p
- hsa-miR-9-5p
- hsa-miR-92a-3p
- hsa-miR-93-3p
- hsa-miR-96-5p

microRNA set: GO0003777 microtubule motor activity
